microRNA set: mir-1468
Organism: Homo sapiens
Source: miEAA, miRBase Family precursor

microRNAs (1):
- hsa-mir-1468
